sister kinetochore dissociation in meiotic metaphase I
Schizosaccharomyces pombe, PomBase single-locus phenotype annotations

A physical cellular phenotype in which sister kinetochores separate during the first meiotic nuclear division. Normally sister kinetochores remain together until meiosis II.

Identifier: FYPO:0005648
Synonyms: decreased meiotic sister kinetochore association in meiotic metaphase I; precocious centromeric dissociation during meiosis I; premature sister kinetochore separation during meiosis I; sister kinetochore separation during first meiotic nuclear division; sister kinetochore separation during meiosis I
Parent terms: is a abnormal meiotic chromosome segregation
Child terms with annotated genes: sister kinetochore dissociation in meiotic metaphase I, normal chromosome segregation in meiosis I, and sister chromatid non-disjunction in meiosis II (10); sister kinetochore dissociation in meiotic metaphase I with  equational sister chromatid  segregation in meiosis I (10)

Genes whose perturbation gives this phenotype (6):
- moa1 (meikin): moa1delta (deletion, microscopy) PMID:34851403
- mrc1 (claspin): mrc1delta (deletion, microscopy) PMID:34851403
- par1 (serine/threonine protein phosphatase PP2A regulatory subunit B-56 Par1): par1delta (deletion, microscopy) PMID:16541025
- pat1 (serine/threonine protein kinase Ran1/Pat1): pat1-as1(L95G) (amino_acid_mutation, Knockdown, microscopy) PMID:34851403
- rec8 (meiotic cohesin complex kleisin subunit Rec8): rec8delta (deletion, microscopy) PMID:34851403
- sgo1 (shugoshin Sgo1): sgo1delta (deletion, microscopy) PMID:16541025; sgo1delta (deletion, cell growth assay) PMID:14730319

Further genes annotated to more specific terms (12):
- ark1 (aurora kinase)
- bub1 (protein kinase Bub1)
- bub3 (mitotic spindle checkpoint WD repeat protein Bub3)
- cnp3 (centromere protein)
- ctf8 (DNA replication factor C complex subunit Ctf8)
- dcc1 (Ctf18 RFC-like complex subunit Dcc1)
- hta1 (histone H2A alpha)
- mph1 (dual-specificity protein kinase Mph1)
- pds5 (sister chromatid cohesion factor Pds5)
- rec11 (meiotic cohesin complex STAG protein Rec11)
- rec12 (DNA topoisomerase type II (DSB-forming) Rec12/Spo11)
- rec7 (meiotic recombination protein Rec7)
